DMRTA2 (DMRT like family A2)
Homo sapiens, ChEA3 tissue library, endocrine glands

Content: genes co-expressed with the factor in samples of this tissue

Co-expressed genes (300):
OLIG3, RP11-411B10.5, TBC1D3P3, GAPDHP47, SLC13A2, CT476828.21, CT476828.5, OR7E8P, CPA1, POU4F2, USP17L20, MED15P5, NHERF4, CDC27P1, ZNF33BP1, PRAMENP, DUX4L26, KRT18P45, NEUROD6, MMD2, RAC1P6, LCN1, NFU1P1, IGHV3-75, OR5M2P,
AC007204.3, RPL26P3, DPPA3P1, AC064853.3, RP11-349A22.2, CLUHP8, CTD-3187F8.7, OR7H2P, MTCO3P20, CYCSP53, OR4F6, IGLVIV-64, DNM1P24, RPL17P45, DNM1P50, AC009947.5, RP11-583F24.5, CTD-2008P7.7, OR5H15, RP11-142I2.1, OR4C49P, MED15P3, RP4-614C10.4, RP11-496I2.4, KHDC1L,
RP11-427G18.1, HMGN2P16, GOT2P5, OR1N1, RPL5P31, OR5BC1P, RP11-341B24.3, TUBA3GP, RP13-539F13.2, AC011513.3, ARL5AP2, SUMO2P2, GJA8, AP000403.3, PASD1, KRTAP5-3, TMEM225, AC090505.5, RP11-260A9.1, AMYP1, RP11-167N4.5, PRAMEF13, SBK2, RP11-78E6.1, OR6C66P,
CTB-31N19.2, C18orf63, FUCA1P1, ACOD1, AC066692.3, ICE2P2, RP11-424E7.6, MIPEPP2, RP11-321E2.7, CPNE6, OR10J1, IGLV3-12, OR52Y1P, OR4A6P, MTCO2P20, IL17REL, OR51A1P, LRRC74A, RP5-1119A7.11, NBPF13P, NPM1P11, RPS26P43, AC144838.2, RP11-321E2.8, RP11-321E2.9,
RP11-615I2.3, HNRNPA1P19, GUCA1A, OR7E110P, EN1, FAM170A, MCHR1, RPL7AP25, RP11-536C10.20, OR13C1P, RP11-640M9.4, DNM1P32, RP11-515C16.1, RPS23P2, USP17L3, RP11-697E2.9, USP17L18, ARL6IP1P1, EQTN, NKX6-3, LCN8, ZDHHC20P1, RP11-430K21.2, IGLV4-3, HNRNPKP1,
TRGV8, RP11-402P6.13, IGKV1OR9-2, IGKV1OR2-1, RP13-254B10.1, HNRNPA1P60, IRX4, CYP26C1, RP11-545G3.2, OR10J3, RP11-14J16.1, GPR179, SYCE3, FAM86LP, NOBOX, B3GAT3P1, AC073135.4, IGKV1D-33, PPP6R2P1, OR1H1P, PRAMEF14, RP11-810P12.1, BTNL3, CH17-164J11.1, C16orf90,
MYO5BP1, FADS2B, KHSRPP1, SLC25A6P3, ATP5MC1P8, RP11-479F13.1, RPL29P30, RP11-119H12.3, RPL36AP45, LLNLR-304A6.2, MARK2P9, WIZP1, USP17L1, KRT17P5, DMRTC1, USP17L15, COX6CP16, CTC-559E9.12, AL121578.7, RP11-428J1.2, ADAMTS8, IGKV1OR10-1, AF277315.13, APOC4-APOC2, C8A,
RP11-388M20.7, CTD-2266L18.1, THAP12P4, TREML3P, TMEM132C, RP11-411B10.4, HMGB3P21, CCNB2P1, OR13D3P, CTB-167G5.3, FAM197Y7, AC004893.10, RP11-686G8.1, KCNK16, C5orf58, SPHKAP, CCL4L2, IGLL1, OR6C74, USP17L17, UBQLNL, IGLL3P, C9orf50, CREB3L3, ALG1L13P,
HPX, SLC4A1APP1, RP11-551L14.7, DNAH8, ZSWIM3, NEFHP1, SCDP1, HNRNPA1P57, DUX4L18, MRGPRX3, RP11-490K7.4, AGRP, CCL25, GPRC5D, NODAL, RP11-401E5.2, OR13D1, PMS2P6, RP11-295P22.2, SPDYE7P, RPL6P12, WBP1LP2, SPATA31F3, RP11-529J17.3, DPPA3P2,
FNDC8, VSIG10L, RP11-1099M24.8, KLK8, PHB1P20, RXFP3, PROKR1, TBC1D29P, AANAT, KRT73, PRICKLE3, TBC1D3P5, DUSP13B, RP11-153M7.1, AC130360.7, CLCN1, MTND4P24, GSTT2B, TBX10, PDZD9, RP11-17M15.2, ACR, PPIAL4F, CT476828.20, UBE2L4,
HLA-DRB6, SRMP2, SAMM50P1, CH17-53B9.2, FUT3, NR0B1, GRK6P1, RP11-33A14.3, DUX4L17, CPNE9, CIMIP5, FAM166AP7, CHRNB2, CNTN2, RP11-315D13.1, KRT8P7, FAM197Y8, USP41P, SLC47A1P1, FAM197Y2, SCN5A, RP11-111F5.2, ELOCP31, GJC3, KCNH1,
CTAGE11P, NR2E3, GET4, RUFY4, AGXT2, KRTAP5-4, HMGB3P20, TBC1D3I, PCDHGA4, CARMIL3, KIF17, XXBAC-BPG111L9.8, PM20D1, NOL3, KRTAP10-11, KRT17P4, FITM1, KRT17P7, ABC13-47488600E17.1, ACSM1, CCKBR, CA7, UNC119, MICOS10P3, TMEM187
